Disease: Age-associated memory impairment
Species: Homo sapiens
Database: DisGeNET, all sources
UMLS: C0338657
Class: Disease or Syndrome

Score below 0.1, mostly text-mined (9):
APOE APOC1 ACE APP BDNF HSD11B1 SLC17A7 SLC17A6 CRTC2
